Organism: Drosophila melanogaster
Source: FlyEnrichr library GO Cellular Component 2018
Set type: genes annotated to a Gene Ontology cellular component

Genes (14):
- Vha100-1 (Vacuolar H[+] ATPase 100kD subunit 1)
- Vha100-2 (Vacuolar H[+] ATPase 100kD subunit 2)
- Vha100-3 (Vacuolar H[+] ATPase 100kD subunit 3)
- Vha100-4 (Vacuolar H[+] ATPase 100kD subunit 4)
- Vha100-5 (Vacuolar H[+] ATPase 100kD subunit 5)
- Vha16-1 (Vacuolar H[+] ATPase 16kD subunit 1)
- Vha16-2 (Vacuolar H[+] ATPase 16kD subunit 2)
- Vha16-3 (Vacuolar H[+] ATPase 16kD subunit 3)
- Vha16-4 (Vacuolar H[+] ATPase 16kD subunit 4)
- Vha16-5 (Vacuolar H[+] ATPase 16kD subunit 5)
- VhaAC39-1 (Vacuolar H[+] ATPase AC39 subunit 1)
- VhaM9
- VhaPPA1-1 (Vacuolar H[+] ATPase PPA1 subunit 1)
- VhaPPA1-2 (Vacuolar H[+] ATPase PPA1 subunit 2)

Gene set: proton-transporting V-type ATPase, V0 domain (GO:0033179)
